monocarboxylic acid catabolic process
Homo sapiens, Harmonizome dataset GO Biological Process Annotations 2023

The chemical reactions and pathways resulting in the breakdown of monocarboxylic acids, any organic acid containing one carboxyl (-COOH) group. (Gene Ontology, GO_0072329)

Link: http://amigo.geneontology.org/amigo/term/GO_0072329
Set type: biological process
Association: gene-biological process associations from curated gene annotations
Measurement: association by literature curation

Genes (21):
- FAAH (fatty acid amide hydrolase)
- ACAA1 (acetyl-CoA acyltransferase 1)
- AGXT (alanine--glyoxylate aminotransferase)
- IDUA (alpha-L-iduronidase)
- CYP26C1 (cytochrome P450 family 26 subfamily C member 1)
- LPIN1 (lipin 1)
- LDHD (lactate dehydrogenase D)
- CYP26B1 (cytochrome P450 family 26 subfamily B member 1)
- AGXT2 (alanine--glyoxylate aminotransferase 2)
- LPIN2 (lipin 2)
- ACOX1 (acyl-CoA oxidase 1)
- CYP2W1 (cytochrome P450 family 2 subfamily W member 1)
- ACOT8 (acyl-CoA thioesterase 8)
- FANCA (FA complementation group A)
- HAO1 (hydroxyacid oxidase 1)
- PLA2G15 (phospholipase A2 group XV)
- HOGA1 (4-hydroxy-2-oxoglutarate aldolase 1)
- NUDT19 (nudix hydrolase 19)
- CYP26A1 (cytochrome P450 family 26 subfamily A member 1)
- LPIN3 (lipin 3)
- PPARD (peroxisome proliferator activated receptor delta)
